meiotic cell cycle
Xenopus tropicalis, Gene Ontology annotations

Progression through the phases of the meiotic cell cycle, in which canonically a cell replicates to produce four offspring with half the chromosomal content of the progenitor cell via two nuclear divisions.

Identifier: GO:0051321
Parent terms: is a cell cycle; is a reproductive process; part of sexual reproduction
Child terms with annotated genes: meiotic cell cycle process (86)
Aspect: biological process
Evidence codes: IBA biological aspect of ancestor; IEA electronic annotation; ISS sequence or structural similarity

Genes annotated directly (3):
- piwil2 (piwi-like RNA-mediated gene silencing 2): acts upstream of or within, ISS
- pld6 (phospholipase D family member 6): acts upstream of or within, ISS
- stra8 (stimulated by retinoic acid 8): acts upstream of or within, IEA | involved in, IBA

Genes annotated directly: acts upstream of or within, IEA (8):
meioc.2, aurka, trip13, LOC100486631, meioc, LOC100488959, tex11, smc3

Genes annotated directly: involved in, IBA (9):
cdca2, mki67, pkmyt1, sycp3, tubgcp2, tubgcp3, tubgcp4, tubgcp5, tubgcp6

Further genes annotated to more specific terms (81):
ankle1 atm brip1 brme1 c4h1orf146 ccnb1ip1 cenpc cenps cenpx cntd1 dennd1b dmc1 eme1 eme2 ercc4 espl1 fancd2 fignl1 grb2 hfm1 hormad1 hus1 iho1 incenp kash5
katnal2 LOC100485551 LOC100496184 LOC116408313 m1ap mael majin mei1 mei4 meiob mnd1 mre11 msh4 msh5 mtrr mus81 ncapd2 ncapd3 ncaph2 ndc80 psmc3ip rabggtb rad50 rad51 rad51c
rad51d rad54b rad54l rmi1 rnf212 rnf212b sgo1 sgo2 sgo2p shoc1 six6os1 slx4 snrnp200 spata22 spire1 spire2 spo11 syce1 syce2 syce3 sycp1 terb1 terb2 tex14 tex15
top2a top2b trmt9bl ttk tubg1 XB5905938
